Synaptic term: neurotransmitter biosynthetic process
Species: Homo sapiens
Database: SynGO
GO term: GO:0042136

Annotated genes (2):
- GAD1 (glutamate decarboxylase 1): PMID 8336154 (nonneuron, enzymeassay, overexpression)
- GAD2 (glutamate decarboxylase 2): PMID 8336154 (nonneuron, enzymeassay, overexpression)
